# malignant melanoma

Organism: Homo sapiens
Source: Harmonizome dataset GAD Gene-Disease Associations
Set type: disease
Association: gene-disease associations curated from genetic association studies
Measurement: genetic association by data aggregation from genome-wide association and other genetic association studies

A malignant neoplasm derived from cells that are capable of forming melanin, which may occur in the skin of any part of the body, in the eye, or, rarely, in the mucous membranes of the genitalia, anus, oral cavity, or other sites. It occurs mostly in adults and may originate de novo or from a pigmented nevus or malignant lentigo. Melanomas frequently metastasize widely, and the regional lymph nodes, liver, lungs, and brain are likely to be involved. The incidence of malignant skin melanomas is rising rapidly in all parts of the world. (Stedman, 25th ed; from Rook et al., Textbook of Dermatology, 4th ed, p2445). A malignant, usually aggressive tumor composed of atypical, neoplastic melanocytes. Most often, melanomas arise in the skin (cutaneous melanomas) and include the following histologic subtypes: superficial spreading melanoma, nodular melanoma, acral lentiginous melanoma, and lentigo maligna melanoma. Cutaneous melanomas may arise from acquired or congenital melanocytic or dysplastic nevi. Melanomas may also arise in other anatomic sites including the gastrointestinal system, eye, urinary tract, and reproductive system. Melanomas frequently metastasize to lymph nodes, liver, lungs, and brain. (Experimental Factor Ontology, EFO_0000756)

Genes (4):
- CYP2D6 (cytochrome P450 family 2 subfamily D member 6 (gene/pseudogene))
- EGF (epidermal growth factor)
- ICAM1 (intercellular adhesion molecule 1)
- VDR (vitamin D receptor)
